# Epidermolysis Bullosa Simplex 5D with Nail Dystrophy

Organism: Homo sapiens
Source: Rat Genome Database disease ontology annotations
Evidence codes: IAGP association of genotype and phenotype

Genes annotated directly (1):
- PLEC (plectin): IAGP from ClinVar; IAGP from OMIM; IAGP from ClinVar PMID:10652002; 12 more

Genes annotated directly: IAGP from ClinVar (5):
- BCLAF1 (BCL2 associated transcription factor 1)
- CATSPERQ (catsper channel auxiliary subunit theta)
- DCUN1D2 (defective in cullin neddylation 1 domain containing 2)
- GPR33 (G protein-coupled receptor 33)
- RP1L1 (RP1 like 1)

Identifier: DOID:9001254
Synonyms: autosomal recessive generalized intermediate epidermolysis bullosa simplex 5D; EBS5D; EBSND; epidermolysis bullosa simplex with nail dystrophy
Parent terms: is a nail disease; is a epidermolysis bullosa simplex
